Organism: Escherichia coli K-12
Source: Gene Ontology annotations
Aspect: molecular function
Evidence codes: EXP inferred from experiment; IBA biological aspect of ancestor; IDA direct assay; IEA electronic annotation; IMP mutant phenotype

Genes annotated directly (1):
- glyA: enables, EXP PMID:10858298; EXP PMID:12773539; EXP PMID:1517215; EXP PMID:19883126; 5 more

GO term: glycine hydroxymethyltransferase activity
Catalysis of the reaction: (6R)-5,10-methylene-5,6,7,8-tetrahydrofolate + glycine + H2O = (6S)-5,6,7,8-tetrahydrofolate + L-serine.
Identifier: GO:0004372
Parent terms: is a hydroxymethyl-, formyl- and related transferase activity
